7-methylguanosine RNA capping
Nakaseomyces glabratus CBS 138, Gene Ontology annotations

The sequence of enzymatic reactions by which the RNA 5' cap structure, an inverted 7-methylguanosine linked via a 5'-5' triphosphate bridge (m7G(5')ppp(5')X) to the first transcribed residue, is added to a nascent transcript. Additional methylation can occur on the ribose sugars of the first and second nucleotides adjacent to the m7G nRNA cap. These methylations are often referred to as N6,2'-O-dimethyladenosine (m6,2A) and N6,2'-O-dimethylguanosine (m6,2G), respectively.

Identifier: GO:0009452
Synonyms: m(7)G RNA capping
Parent terms: is a RNA capping
Aspect: biological process
Evidence codes: IEA electronic annotation

Genes annotated directly (2):
- CAGL0I09570g: acts upstream of or within, IEA
- CAGL0M02145g: acts upstream of or within, IEA
